Organism: Homo sapiens
Source: Harmonizome dataset DisGeNET Gene-Disease Associations
Set type: disease
Association: gene-disease associations curated from genetic association studies
Measurement: genetic association by data aggregation from genome-wide association and other genetic association studies

Genes (22):
ACKR3, ADRA1A, ADRA2B, APRT, BRS3, CTNNB1, CXCR6, EDNRA, GNAS, GPR42, IGFBP2, LHCGR, LPAR2, MFAP1, NR3C1, PDE11A, PDE8B, POMC, PRKACA, PRKAR1A, PRKAR1B, SSTR4

Set: Primary Pigmented Nodular Adrenocortical Disease
Link: https://www.disgenet.org/browser/0/1/0/C4304832
